Organism: Bos taurus
Source: Gene Ontology annotations
Aspect: biological process
Evidence codes: IBA biological aspect of ancestor; IDA direct assay; IEA electronic annotation; ISS sequence or structural similarity

Genes annotated directly (4):
- TDH: involved in, ISS; IBA
- SDS (serine dehydratase): involved in, IBA
- GCAT (glycine C-acetyltransferase): involved in, IDA PMID:3536927; IEA
- THA1 (threonine aldolase 1): involved in, IBA

GO term: L-threonine catabolic process
The chemical reactions and pathways resulting in the breakdown of L-threonine.
Identifier: GO:0006567
Synonyms: threonine breakdown; threonine catabolism; threonine degradation
Parent terms: is a L-threonine metabolic process; is a amino acid catabolic process; is a proteinogenic amino acid catabolic process
